Disease: Dermatitis, Occupational
Species: Homo sapiens
Database: DisGeNET, all sources
UMLS: C0028796
Class: Disease or Syndrome

Score 0.3 or more (8):
- NAT1 (N-acetyltransferase 1)
- NAT2 (N-acetyltransferase 2)
- ALDH2 (aldehyde dehydrogenase 2 family member)
- BDKRB2 (bradykinin receptor B2)
- HLA-DMA (major histocompatibility complex, class II, DM alpha)
- IL10 (interleukin 10)
- KNG1 (kininogen 1)
- FOXP3 (forkhead box P3)

Score below 0.1, mostly text-mined (3):
- IL17A (interleukin 17A)
- CCL2 (C-C motif chemokine ligand 2)
- IL22 (interleukin 22)
